otosclerosis
Mus musculus, Alliance of Genome Resources disease annotations

An otitis interna characterized by isolated endochondral bone sclerosis of the labyrinthine capsule.

Identifier: DOID:12185
Synonyms: otoscleroses; otospongioses; otospongiosis; OTS
Parent terms: is a autosomal dominant disease; is a inner ear disease
Child terms with annotated genes: otosclerosis 11 (1)
Evidence codes: IEA electronic annotation

Associated genes (22):
- Agt (angiotensinogen): implicated via orthology, IEA based on AGT (Hsa)
- Bmp2 (bone morphogenetic protein 2): implicated via orthology, IEA based on BMP2 (Hsa)
- Bmp4 (bone morphogenetic protein 4): implicated via orthology, IEA based on BMP4 (Hsa)
- Col1a1 (collagen, type I, alpha 1): implicated via orthology, IEA based on COL1A1 (Hsa)
- Foxl1 (forkhead box L1): implicated via orthology, IEA based on foxl1 (Dre)
- H2-D1 (histocompatibility 2, D region locus 1): implicated via orthology, IEA based on HLA-B (Hsa)
- H2-K1 (histocompatibility 2, K1, K region): implicated via orthology, IEA based on HLA-B (Hsa)
- H2-L (histocompatibility 2, D region locus L): implicated via orthology, IEA based on HLA-B (Hsa)
- H2-M10.1 (histocompatibility 2, M region locus 10.1): implicated via orthology, IEA based on HLA-B (Hsa)
- H2-M10.2 (histocompatibility 2, M region locus 10.2): implicated via orthology, IEA based on HLA-B (Hsa)
- H2-M10.4 (histocompatibility 2, M region locus 10.4): implicated via orthology, IEA based on HLA-B (Hsa)
- H2-M2 (histocompatibility 2, M region locus 2): implicated via orthology, IEA based on HLA-B (Hsa)
- H2-M3 (histocompatibility 2, M region locus 3): implicated via orthology, IEA based on HLA-B (Hsa)
- H2-Q1 (histocompatibility 2, Q region locus 1): implicated via orthology, IEA based on HLA-B (Hsa)
- H2-Q10 (histocompatibility 2, Q region locus 10): implicated via orthology, IEA based on HLA-B (Hsa)
- H2-Q2 (histocompatibility 2, Q region locus 2): implicated via orthology, IEA based on HLA-B (Hsa)
- H2-Q4 (histocompatibility 2, Q region locus 4): implicated via orthology, IEA based on HLA-B (Hsa)
- H2-Q6 (histocompatibility 2, Q region locus 6): implicated via orthology, IEA based on HLA-B (Hsa)
- H2-Q7 (histocompatibility 2, Q region locus 7): implicated via orthology, IEA based on HLA-B (Hsa)
- H2-Q8 (histocompatibility 2, Q region locus 8): implicated via orthology, IEA based on HLA-B (Hsa)
- H2-T23 (histocompatibility 2, T region locus 23): implicated via orthology, IEA based on HLA-B (Hsa)
- Vdr (vitamin D (1,25-dihydroxyvitamin D3) receptor): implicated via orthology, IEA based on VDR (Hsa)
